Organism: Mus musculus
Source: MSigDB 2026.2.Mm, GO biological process

Members (24):
Tomm70a, Tomm40l, Dnajc15, Hspa4, Grpel1, Grpel2, Timm17a, Timm50, Timm44, Tomm22, Hsp90aa1, Tomm40, Timm23, Pam16, Tomm7, Dnajc19, Tomm34, Dnlz, Timm17b, Samm50, Timm21, Tomm20, Tomm20l, Romo1

Gene list: GOBP_PROTEIN_IMPORT_INTO_MITOCHONDRIAL_MATRIX
protein import into mitochondrial matrix
Exact source: GO:0030150
